Organism: Homo sapiens
Source: Harmonizome dataset CCLE Cell Line Gene CNV Profiles
Set type: cell line
Association: gene-cell line associations by copy number variation of gene across cell lines
Measurement: copy number variation by microarray

High copy number (410):
UNC13C, NEURL1, LINC00693, SLC4A7, NEK10, EOMES, CCR4, TRIM71, GLB1, AZI2, CMC1, ZCWPW2, GADL1, TGFBR2, OSBPL10-AS1, GPD1L, ZNF860, OSBPL10, FAM238C, CNOT10, DYNC1LI1, CMTM6, CMTM8, CMTM7, LRRC3B,
STT3B, GSTA2, UBP1, PDCD6IP, RBMS3, MIR4273, MAEA, TMPPE, SUSD5, CRTAP, FBXL2, LRRC37A4P, LINC00960, FRG2C, ADAM9, NRG1-IT3, CUBN, CLASP2, EBLN1, LOC100130992, COBLL1, ST8SIA6-AS1, HACD1, TRDMT1, MIR1324,
ARL5B, NSUN6, ADAM32, VIM, RSU1, FMN1, DNAJC1, PTF1A, MSRB2, LOC100499489, SPAG6, COMMD3, SLC39A12-AS1, SLC39A12, MIR4675, ACTR3BP5, LINC00999, ST8SIA6, ARMC3, COMMD3-BMI1, BMI1, SYTL5, CACNB2, CAMTA1, MIR1915,
MIR1915HG, SKIDA1, KIAA1586, ZNF451, ZNF717, LOC100130964, PLXDC2, OTUD1, EBLN2, DUSP26, C10orf67, RORA, NEBL-AS1, ADAM2, ADAM18, LINC00870, MTG1, CNTN3, MASTL, YME1L1, SHQ1, ACBD5, LRRC37A6P, GJD4, PROK2,
GPR27, MIR1284, EIF4E3, GXYLT2, PPP4R2, RNF122, RYBP, APBB1IP, FAM238B, GAD2, PDSS1, FAM238A, NEBL, MYO3A, NRP1, RAB18, ANKRD26, PTCHD3, FZD8, MIR4683, ZNF438, MIR603, FOXP1, ROBO2, GPR158-AS1,
MAK16, TTI2, POFUT3, ITGB1, LINC00838, KIF5B, SEPTIN7P9, C1QL3, MLLT10, PDZRN3, STAM, ABI1, ZNF33A, PRTFDC1, ZEB1-AS1, ENKUR, THNSL1, ARHGAP12, MTRNR2L7, LYZL2, MAP3K8, ZNF33BP1, ZNF248, SIK1, MIR604,
ARHGAP21, JCAD, MTPAP, MIR3136, TMF1, ZNF37A, HSD17B7P2, PTER, TP53TG3D, PIP4K2A, UBA3, FRMD4B, ZNF25, LOC100129055, PTCHD3P1, LYZL1, CREM, MIR938, EOGT, CUL2, ARL6IP5, LMOD3, MKX, PARD3, ZEB1,
EPC1, ODAD2, MPP7, BAMBI, LINC00837, WAC-AS1, WAC, NCOA7, NRG1, GOLGA8A, UBE4B, OR1G1, DERL2, C1QBP, LOC339166, HLA-DQB1, WSCD1, OR1A2, PLSCR3, OR1D5, TMEM256-PLSCR3, TMEM256, TNK1, SLC2A4, ACAP1,
GPS2, NEURL4, EIF5A, YBX2, LOC728392, MIS12, MIR1253, RPAIN, NUP88, NOTCH1, C17orf100, MIR4520-1, ALOX15P1, MIR4520-2, MRPL45P2, SLC13A5, OR1D2, MITF, FBXO39, XAF1, OR1A1, TXNDC17, OR1E2, OR3A1, OR3A2,
MED31, ZNF594, OR3A3, ASPA, SPATA22, OR1E1, SLC52A1, OR3A4P, USP6, NLRP1, SCIMP, LOC100130950, ZNF232, ZFP3, HASPIN, MIR324, ACADVL, DVL2, CLDN7, GABARAP, ELP5, PHF23, CTDNEP1, ITGAE, RAP1GAP2,
KIAA0753, CLUH, PAFAH1B1, CLEC18C, ALOX12P2, TEKT1, OR1D4, ENO3, SPAG7, CAMTA2, INCA1, KIF1C, KCNU1, TRPV3, PIMREG, AIPL1, PITPNM3, DLG4, ASGR1, DHX33, RABEP1, METTL16, CYB5D2, EFCAB13, SGSM2,
CDYL2, MNT, P2RX5, P2RX5-TAX1BP3, TAX1BP3, EMC6, TSR1, SNORD91A, SNORD91B, SRR, CCDC200, TMEM106A, CLEC10A, SLC16A11, PSMB6, GLTPD2, PLD2, ARRB2, MED11, SHPK, LOC100134317, ANKFY1, CHRNE, C17orf107, GP1BA,
PFN1, SLC25A11, RNF167, ATP2A3, MIR1233-1, MIR1233-2, TRPV1, UBE2G1, PELP1, P2RX1, ZZEF1, TBKBP1, NBR1, VMO1, ZMYND15, ASGR2, BCL6B, RNASEK-C17orf49, MIR497HG, SLC16A13, RNASEK, MIR195, LOC100506713, MIR497, ALOX12,
BACC1, CXCL16, SVIL, MINK1, CTNS, SMTNL2, TBX21, ANKRD30A, KCTD11, TMEM95, NCBP3, TM4SF5, NPEPPS, KPNB1, KRTAP9-8, CAMKK1, LINC00665, MYBBP1A, GGT6, OCLN, HTRA4, TM2D2, CCNY, OVCA2, DPH1,
MIR132, MIR212, HIC1, SP6, LRRC46, SCRN2, MRPL10, OSBPL7, RTN4RL1, LOC284009, SPNS2, KRTAP9-3, CCND2, PLEKHA2, UNC5D, KRTAP4-2, KRTAP4-5, KRTAP4-4, KRTAP4-1, KRTAP4-6, KRTAP4-3, KRTAP9-1, KRTAP4-12, SPNS3, ANKRD33,
ALOX15, KRTAP4-11, MIR1203, SNX11, PRR15L, PNPO, CDK5RAP3, SP2, MIR3183, COPZ2, MIR152, TLCD2, MIR22HG, MIR22, TIMM22, SCARF1, RILP, PRPF8, MYO1C, BHLHA9, ZFP14, SMG6, KRTAP9-4, SERPINF1, CBX1,
NFE2L1, SERPINF2, WDR81, SLC43A2, CRK, TRARG1, TACC1, YWHAE, ABR, DOC2B

Low copy number (625):
OPRK1, HIC2, PLPPR1, HLX, TAFA1, CD247, LINC00659, PHF20L1, C1orf115, RPTOR, PIGN, NR3C2, MARK1, MTARC1, SACK1F, EML4, EYA1, CEP112, OR2T2, MYO18B, CAMK2D, TRMT9B, LOC340357, LOC440704, RASAL2,
TSLIG3C, GGN, SPRED3, RASGRP4, PSMD8, IFNL1, IFNL2, ACP7, FBXO17, SARS2, MRPS12, FBXO27, MIR31HG, LOC151475, CAB39, MIR5088, CPT1C, ADM5, PRMT1, BCL2L12, IRF3, RCN3, SCAF1, NOSIP, PRRG2,
RRAS, PRR12, CAPN12, APOE, NECTIN2, TOMM40, SPINT2, PPP1R14A, FBXO46, NKAIN3, DKFZP434J0226, IGFL2, ZNF284, CATSPERG, C19orf33, KCNK6, YIF1B, MIR642A, MIR642B, LGALS4, GMFG, LRFN1, SYCN, NCCRP1, IFNL3,
BCL3, MIR4531, CEACAM19, CEACAM16, GIPR, QPCTL, SNRPD2, CCER2, NFKBIB, HNRNPL, SIRT2, RINL, ECH1, SNORD35A, SNORD34, RPS11, SNORD32A, RPL13A, SNORD33, MIR150, SNORD35B, FCGRT, LGALS7B, ZNF546, PSMC4,
ZNF780A, ZNF780B, DYRK1B, MIR4530, ZFP36, PAF1, MED29, DLL3, TIMM50, PLEKHG2, SUPT5H, RPS16, LGALS14, LEUTX, SAMD4B, CLC, IGSF23, TSKS, AP2A1, FLT3LG, PIH1D1, ALDH16A1, TTC7B, EIF3K, SELENOV,
LOC100129935, LGALS16, LGALS17A, EID2, EID2B, LGALS13, RSPH6A, DMWD, DMPK, CBLC, TRAPPC6A, APOC1P1, PPP1R37, GEMIN7, ZNF296, APOC4, CLASRP, APOC1, RELB, APOC4-APOC2, BCAM, APOC2, BLOC1S3, EXOC3L2, LOC100379224,
ZNF225, ZNF224, ZNF234, LOC388553, SIX5, IGFL1, IGFL3, ZNF45, ZNF155, ZNF221, ZNF230, ZNF222, ZNF223, ZNF112, ZNF235, MIR330, EML2-AS1, EML2, GPR4, DKKL1, MIR641, ZNF180, PTH2, GFY, SLC17A7,
IGFL4, ZNF229, PAK4, CLPTM1, ERICH1, SYMPK, NANOS2, FOXA3, IRF2BP1, MYPOP, TMEM160, NME7, FKRP, MIR320E, STRN4, SLC1A5, ZNF285, FBL, LGALS7, ITM2C, NOVA2, PVR, MAP4K1, ACTN4, ZC3H4,
CD37, TEAD2, SAE1, NKPD1, ZNF226, ZNF227, ZNF233, MTARC2, SERTAD1, SERTAD3, POLR1G, ERCC1, LOC100505715, PNMA8B, PPM1N, PNMA8A, FOSB, RTN2, PPP1R13L, CCNP, TTC9B, HIPK4, PRX, PLD3, KASH5,
CEACAM22P, CCDC61, MIR769, PGLYRP1, MEIS3, NPAS1, ARHGAP35, PTGIR, DACT3, GNG8, DACT3-AS1, PRKD2, SNAR-E, AP2S1, MAP3K10, MIR4324, SLC6A16, MIR3190, MIR3191, BBC3, INAFM1, SRRM5, ZNF576, ZNF428, CADM4,
ZNF404, VASP, PPP5D1P, CCDC8, RYR1, AKT2, C19orf47, NAPA-AS1, KPTN, NAPA, SELENOW, TPRX1, NOP53, SNORD23, SLC8A2, GRID2, BLVRB, KCNJ14, CYTH2, RASIP1, MAMSTR, IZUMO1, FUT1, FGF21, EMP3,
ODAD1, TMEM143, ZNF114, CARD8-AS1, CCDC9, ZNF541, ETHE1, PHLDB3, LYPD3, ZNF575, KCNN4, IRGC, SMG9, PLAUR, IRGQ, LYPD5, PINLYP, ZNF283, PPP5C, MARK4, CEACAM20, CKM, C5AR1, C5AR2, NTN5,
CA11, DBP, RPL18, SPHK2, LMTK3, PLA2G4C, CABP5, KDELR1, SYNGR4, HSD17B14, BCAT2, EHD2, UNC5C, SFMBT1, HIF3A, BICRA, CRX, SACK1E, SPACA4, PLEKHA4, PPP1R15A, CGB5, C19orf73, CGB7, LIN7B,
CGB3, SNAR-G1, CGB2, SNAR-G2, CGB8, RUVBL2, KCNA7, SNRNP70, CGB1, LHB, NTF4, TULP2, CALM3, SH3GL2, ELSPBP1, PRG1, TEX101, SULT2A1, OPA3, SHKBP1, SDHAP2, DHX34, CARD8, TMEM91, BCKDHA,
EXOSC5, B9D2, TGFB1, SCN9A, DUSP22, SULT2B1, FTL, GYS1, DHDH, TRPM4, SNRPA, RAB4B, MIA-RAB4B, MIA, RAB4B-EGLN2, EGLN2, PSG3, SNAR-C3, SNAR-C4, XRCC1, OXR1, PSG8, LTBP4, ZSCAN22, HRC,
SPTBN4, B3GNT8, AXL, CYP2A13, ERICH4, DMAC2, CYP2S1, CYP2B7P, ATP13A4, GRWD1, BSPH1, NUCB1, RABAC1, LYPD4, ARHGEF1, ATP1A3, DMRTC2, RPS19, CD79A, TRAM1, CEACAM8, ACTMAP, NUMBL, COQ8B, CD177,
ZNF8, HNRNPUL1, CCDC97, CEACAM7, CEACAM21, CEACAM4, PPFIA3, BAX, GRIN2D, CEACAM6, CEACAM3, ZNF574, GRIK5, PRDM14, ZNF274, CEACAM1, ITPKC, LOC286190, LACTB2, LHX8, ASB17, ACADM, IFI44, PIGK, GRAPL,
ZNF544, CYP2G1P, CEACAM5, DNAJB4, GIPC2, ERF, ZNF526, GSK3A, GDAP1, CXCL17, SNORD45C, SNORD45A, IFI44L, MSH4, KLC3, SOX17, ZZZ3, LOC286189, SLCO5A1, TCEA1, LOC392196, ZNF705D, RPS20, SNORD54, MOS,
SBF1P1, FUBP1, NEXN, SNORD45B, RABGGTB, LOC100505622, MIR4323, ERICH3, SNORD87, SNHG6, LINC01289, DEDD2, PTPRQ, RPF1, GNG5, UOX, NCOA2, MRPL15, LYPLA1, USP33, PCAT19, RP1, C8orf44, VCPIP1, CHCHD7,
SDR16C5, CYP2F1, CYP2B6, FPGT, PLAG1, TMEM68, TGS1, VXN, MYBL1, COPS5, LINC00968, CRH, LINC00967, TRIM55, RRS1-DT, MIR4423, TCF24, CNFN, LIPE, TMEM145, ZNF329, CSPP1, SSX2IP, SAMD13, DNASE2B,
MCOLN3, PPP1R42, LOC100507651, RNU5E-1, RNU5D-1, ST6GALNAC5, ZSCAN18, PTTG3P, ATP6V1H, LRRIQ3, TTLL7, POU2F2, RRS1, ADHFE1, PENK, MIR124-2, MIR124-2HG, ODF2L, CLCA1, LINC01299, ZNHIT6, BCL10, LOC646626, C1orf52, CIC,
PRR19, PAFAH1B3, MCOLN2, LMO4, LINC01364, LINC01140, LIG1, TAF4, PTGFR, ADGRL4, LOC401463, BHLHE22, LINC00251, SGK3, C8orf44-SGK3, RUMY2, RGS20, USP17L7, MCMDC2, MIGA1, ZNF326, GEMIN8P4, ARMC1, USP17L2, DNAJC5B,
CCN1, SH3GLB1, SYDE2, FAM66D, CLCA3P, LRRC8C-DT, LRRC8B, LRRC8C, MEGF8, XKR9, CTBS, CYP7B1, GBP1P1, GBP7, FCGR1BP, H2BP1, ADGRL2, DEFB130A, LOC100133267, SNAR-A12, SNAR-A1, SNAR-A13, SNAR-C1, SNAR-C2, SNAR-C5,
SNAR-A2, MTFR1, PDE7A, GTF2B, CLCA2, LOC100287846, PRKACB, JPH1, ACACA, LPAR3, LINC01555, SELENOF, MGC27382, MIR548H4, C8orf34, PPP3R2, RNF20, GBP2, GBP1, GBP5, CYP7A1, RBMXL1, PKN2, LOC286177, LINC00588,
HS2ST1, TIMM23, FUT2BP, GBP6, PGAP4, GBP4, UBXN2B, SDCBP, FARP1, LYN, GRIN3A, KYAT3, FCGBP, DDAH1, DNAI3, SGCZ, NPBWR1, ALKAL1, BAAT, ALDOB, ZNF189, MRPL50, LRRC8D, PREX2, ARFGEF1

Set: NCIH2452
disease: mesothelioma (Cell Line Ontology, CLO_0008077)
